Organism: Homo sapiens
Source: miEAA, miRPathDB GO Molecular function mature

microRNAs (1):
hsa-let-7c-5p

microRNA set: RNA polymerase III type 2 promoter DNA binding
